Set: Anterior_visceral_endoderm
Species: Homo sapiens
Database: Enrichr library Jensen TISSUES
Set type: genes or proteins expressed in a tissue or cell type
Resource: http://tissues.jensenlab.org/

Genes (10):
- AVEN (apoptosis and caspase activation inhibitor)
- FLRT1 (fibronectin leucine rich transmembrane protein 1)
- HESX1 (HESX homeobox 1)
- HHEX (hematopoietically expressed homeobox)
- HSD11B2 (hydroxysteroid 11-beta dehydrogenase 2)
- LDB3 (LIM domain binding 3)
- LHX1 (LIM homeobox 1)
- NABP2 (nucleic acid binding protein 2)
- SFRP5 (secreted frizzled related protein 5)
- WTAP (WT1 associated protein)
